ZNF264 (zinc finger protein 264)
Homo sapiens, ChEA3 tissue library, urinary

Content: genes co-expressed with the factor in samples of this tissue

Co-expressed genes (300):
GK5 ZNF587 ZNF8 ZNF549 ZNF506 ZNF814 CFLAR SFT2D2 ZFP14 ZNF568 TOR1AIP2 XPNPEP3 ODCP ZNF26 ZNF430 MLANA ZNF429 ZNF548 ZNF562 LRCH3 GFOD2 KANSL1 ZNF490 ARL17B MPV17L
ELMOD3 SLC35A3 VPS53 USP8 ZNF765 ZNF726 AP4S1 N4BP2L2 SAR1B CRLF3 ZNF557 SCAI ZNF674 MTO1 ZNF587B TCEANC2 ZNF431 ZNF546 ZNF470 HERC4 TMEM236 ZNF793 ZNF268 MAPKAPK5 THAP6
ZNF320 KCNA7 ZNF774 ZC3H12D AGO3 NPIPB4 PDE12 HELB HINFP ARIH1 ZNF891 ZNF844 KCNRG CEP43 GPATCH2L SLC60A2 RP11-226E21.4 ZNF397 RP1-168P16.3 AVL9 DLEU1 C3orf62 GPR82 PROX2 HOOK3
ZNF37BP FAM221A POLR2J3 CATSPER2 ZBTB8B RPS6KA5 ZNF611 SLC25A16 ZNF70 ZNF570 UBAP1L RSKR PSMD10P1 PXMP4 C12orf76 ZBTB25 KCNB1 HNRNPA1P54 SMG1 ZNF321P C2orf81 ZNF451 ZNF675 CTCFL MRNIP
LINC02210 CTD-2245F17.3 TAS2R4 ZNF788P RBM28 RAD51D IKZF3 RDH13 GOSR1 ZNF234 EP400P1 SRP72P2 ZNF829 TAF8 CNR2 OPRD1 ZNF273 ZNF347 A1BG SLC27A5 ZNF621 FAM227A PSMG4 CATSPERB ATP6V0A2
CLN5 LINS1 LRIG2 CTD-2026D20.3 GTF2IRD2 ZNF329 HCAR1 ZNF483 ZNF619 PCBD2 PCSK7 ZNF283 FAM9C POU5F2 ZNF426 RP11-386I23.1 CA5B CEACAM8 ZNF708 AVIL OR7D2 PAAF1 BCL2L14 ZNF169 ZNF225
INTS6 ETF1P2 TLCD2 LYRM7 ARSG BCAS4 SCAND2P GPR157 MTPAP PCDHGA8 VMAC AP5S1 C5AR2 ZNF100 ZNF383 ORC4 KIAA1328 NRDE2 CSPG4P12 ALOX12P2 UBN2 SERPINA10 C6orf163 ZNF605 S100PBP
RP11-307A17.2 SYNRG KIR3DX1 DNAJB7 MYH7B SMG1P7 RP11-551L14.4 IRGQ ADGRD2 ARL11 ZNF382 PTGES3L CFAP107 MRPS17P1 ZNF345 FRRS1L GDAP2 CCR4 XRRA1 AC063976.7 LY9 AL049794.1 TRMT10B CNKSR3 NEK5
DNAL1 BTBD18 ECT2L ZNF20 MYCBPAP RP11-58E21.1 ZNF493 AC074141.3 C2CD3 RP11-474L11.5 EFCAB5 CSF2RA ZBTB3 SH2D3A AC002400.1 RAB21 FBXL20 ZBTB37 FAM186A HEMK1 CTD-2554C21.2 TVP23C IRAK4 NOPCHAP1 TRAPPC2
ABHD1 TRIM13 CENATAC ZNF445 POC1B XRN1 SPN FUT2 FCAR TSLIG3C THADA RP11-188C12.2 TCF23 TMEM67 WTIP GPALPP1 BMS1P1 RP11-111M22.2 ESR2 NAPB PIGL ATP8A2P2 CD226 CYP1A2 ZNF714
TCEANC MDM4 SSTR2 SAG CASP16P POM121L7P MORN3 P2RX5-TAX1BP3 PABIR3 BMPR1A DELEC1 TMEM182 ATG14 RP11-286N22.8 GABPB2 SLC26A8 SMYD4 CTD-2521M24.4 DPH6 CCDC125 RP11-1174L13.2 MPLKIP RP11-665C16.1 RP11-124L9.1 WHAMM
ZNF99 ZNF665 HSH2D IL12RB1 METTL21A MOGAT3 SENP5 TYW5 TMEM68 CHST12 ZNF250 NLRC3 NPHP3 ZNF606 AACS CTD-2206N4.4 EXOSC6 RNFT2 SLX4IP RP11-169L17.3 ANGEL2 ZNF660 DDX50P1 ZNF766 SLC25A45
